Organism: Homo sapiens
Source: Enrichr library BioPlex 2017
Set type: proteins that physically interact with the named protein or belong to its complex
Resource: http://bioplex.hms.harvard.edu/

Genes (72):
ATP11C, BTN2A2, ADCY9, FZD5, TMEM179B, TMEM164, EDA, TSPAN3, MARCHF6, ST7, TXNDC15, RETREG3, SLC12A7, SLC4A2, ZDHHC9, SIDT2, MFSD8, MT-ATP8, ATP5F1B, SLC6A6, FZD2, VEZT, ATP5MG, CERS6, TCEA1,
SLC29A1, POMK, SLC12A9, S1PR5, RHBDD3, EBP, TMEM63B, ERMP1, PTRH2, ELOVL2, MIA2, ANO6, TMEM184B, LCLAT1, ADGRL1, SLC15A4, SLC12A6, HSDL1, PTPN1, SLC12A4, CNNM1, LGR4, TOMM34, SLC47A1, ENTREP3,
GP1BB, ATP5PB, UBB, FADS1, TMEM259, SLC19A2, OTUD6A, DGAT1, LMBR1, FITM2, FZD3, LPAR1, PIGN, NDUFAF1, KCNJ8, TLCD4, MBOAT7, GJA1, GPHRA, ZMPSTE24, TMEM120B, ZDHHC5

Gene set: GPR21
